Organism: Homo sapiens
Source: Harmonizome dataset TargetScan Predicted Conserved microRNA Targets
Set type: microRNA
Association: target gene-microRNA associations predicted using conserved miRNA seed sequences
Measurement: association by computational motif search

Genes (281):
KAT6A KHSRP CDK13 LRP2BP E2F5 GABRB2 POLR3F MFSD8 DMTF1 DMXL1 IDH2 RMDN1 BBS7 SIAH2 POU2F2 CDH13 HNRNPU RBIS GABRB3 EPHA6 FAT3 ECHDC2 IRS2 ENPP6 KIAA1549
STAG3L4 FGF14 USF3 CPSF6 PATE1 DCLK1 NR1D2 RAB6A RER1 PMPCB MSRB3 GPC2 TBC1D2B KRIT1 PATL1 NR2C2 SLF2 PLEKHA3 BACH2 EHF BMF SAXO6 RNF38 ZFYVE1 RAB7A
AKR1E2 H2AJ BACE1 PDE8A TSHR TLK2 CABCOCO1 ZBTB44 ACVR1 FUCA2 VPS39 SCN2A ARID3B AHCTF1 WIPF2 FOXN2 RIMS3 BDH1 RANGAP1 MIPOL1 RBM15B SREK1 FOXO3 SPRY1 GOLPH3L
HSPA12A ARID1B ARL4C RAD23B MTAP RBMS2 BAG6 RAI1 DUSP16 CBL KCNQ3 CR1 USP9Y TSPOAP1 RAB1A THAP3 ZCCHC3 GGACT ERC1 IFT70A ARG2 KATNBL1 SLC37A1 ENC1 RYBP
KCNK3 TCF7L1 FAM76B GSPT1 AMOTL1 ZNG1F PLCL1 ZNG1A CHODL EEA1 ZXDB KLHL14 NFKBIE PGAP1 ZNG1B TSPAN3 EIF5 KDM5C LUZP2 RWDD4 DTD2 NEK9 B4GALT5 SOCS6 APLN
CCDC122 PCGF3 ZFYVE28 FOXP3 DLEU7 SLC6A14 CREBL2 LHX1 PLCE1 ARHGEF12 CLOCK TRAPPC8 TDRD6 RNF144A DMD UNC5C NAMPT ZNF207 ZBTB20 FGD1 FBXO21 GLRX3 ELOC ESRRG HS3ST1
ELP1 SGCZ TCF20 LCORL SHOC2 ZNF594 TBX6 PEG10 PLAG1 RAB43 ABHD10 IGF2BP2 ANKRD44 ZCCHC14 PLP1 PATE3 ELAVL1 SFTPC ACACA ABCA1 PUM2 LSAMP ADGRF4 KLRG1 PDE7B
DDX5 RASAL2 KANSL1 MTMR12 ALG9 TIRAP GORAB HNRNPF EPC2 FSTL4 SH2D2A CFAP263 GPX2 CANX CLLU1 TXLNA HCCS DUSP28 FOXK1 GRM5 NUDT17 TET3 RARB CELF1 HMGA1
CSNK1G1 USP9X LOXL4 HUWE1 ISY1-RAB43 SAMD12 SALL1 PRKAA1 JARID2 OPCML KRAS DELE1 CTBP2 FBXL14 MTCL3 KIAA0408 ZFHX4 BSN SNX1 QSER1 GAB1 PRKAA2 COL4A4 METTL8 RPP14
BAHD1 MTDH C3orf70 PRELP MICAL3 SENP1 PAX6 UBE2R2 CORO2A CREBZF MAP3K11 PLPP3 MBNL1 ZBTB40 HECW2 NHLRC2 YTHDC1 DACT3 ZNF697 HDAC4 ZNF385A STIM2 SAP30L RAB3B STK4
RBM33 CCND1 RASSF8 MBLAC2 FASTKD2 NFIA PPM1E SOX11 TRIM66 PODNL1 LPP PRPF40A INO80D SPOCK1 HIC2 ZFP91 CNP APBB2 CUX1 PURB VPS53 KLF6 PLXNA2 PLEKHM3 XYLT1
KCNN3 UBN2 BCL11B KLHL24 TEAD1 ZBTB39

Set: hsa-miR-3611
Link: http://www.targetscan.org/cgi-bin/targetscan/vert_70/targetscan.cgi?mirg=hsa-miR-3611
